Disease: Complex Camptosynpolydactyly
Species: Rattus norvegicus
Database: Rat Genome Database disease ontology annotations
Identifier: DOID:9003579
Synonyms: CCSPD; Disorganization Type Camptopolydactyly
Parent terms: is a Congenital Foot Deformities; is a Congenital Hand Deformities
Evidence codes: ISO sequence orthology

Genes annotated directly (1):
- Bhlha9 (basic helix-loop-helix family, member a9): ISO from CTD; ISO from OMIM; ISO from ClinVar PMID:25741868
